Relations of Homo sapiens PSCA in curated interaction databases, through Pathway Commons

PSCA interacts with ADAM9 (BioGRID) [PMID 33961781]; ADAMTS2 (BioGRID) [PMID 33961781]; ADGRG1 (BioGRID) [PMID 33961781]; AGPAT1 (BioGRID) [PMID 33961781]; AGPAT5 (BioGRID) [PMID 32296183]; AIG1 (BioGRID) [PMID 32296183]; ANKRD46 (BioGRID) [PMID 33961781]; APOA2 (BioGRID) [PMID 32296183]; APOL2 (BioGRID) [PMID 32296183]; ARSG (BioGRID) [PMID 33961781]; ARSK (BioGRID) [PMID 33961781]; ATF2 (BIND) [PMID 15546613]; ATP4A (BioGRID) [PMID 17255364]; ATP7A (BioGRID) [PMID 33961781]; ATRAID (BioGRID) [PMID 33961781]; B3GNT2 (BioGRID) [PMID 33961781]; B4GALNT1 (BioGRID) [PMID 33961781]; BCHE (BioGRID) [PMID 33961781]; BCL2L2 (BioGRID) [PMID 32296183]; BCL2L2-PABPN1 (BioGRID) [PMID 32296183]; BMP7 (BioGRID) [PMID 33961781]; BRICD5 (BioGRID) [PMID 32296183]; BRINP3 (BioGRID) [PMID 33961781]; CACNA2D1 (BioGRID) [PMID 33961781]; CACNA2D2 (BioGRID) [PMID 33961781].
PSCA interacts with CACNA2D3 (BioGRID) [PMID 33961781]; CD109 (BioGRID) [PMID 33961781]; CD53 (BioGRID) [PMID 32296183]; CDC6 (BioGRID) [PMID 33961781]; CDHR1 (BioGRID) [PMID 33961781]; CDIPT (BioGRID) [PMID 32296183]; CEMIP2 (BioGRID) [PMID 33961781]; CERCAM (BioGRID) [PMID 33961781]; CHID1 (BioGRID) [PMID 33961781]; CHRNA4 (IntAct) [PMID 25680266]; CHUK (BIND) [PMID 15808510]; CLSTN1 (BioGRID) [PMID 33961781]; CMTM5 (BioGRID) [PMID 32296183]; COL6A2 (BioGRID) [PMID 33961781]; CTNNB1 (BIND) [PMID 15592430]; CTSA (BioGRID) [PMID 32296183]; CYB561D2 (BioGRID) [PMID 32296183]; DERL3 (BioGRID) [PMID 32296183]; DGCR2 (BioGRID) [PMID 33961781]; DIPK1A (BioGRID) [PMID 33961781]; DIPK1B (BioGRID) [PMID 33961781]; DNAJA4 (BioGRID) [PMID 33961781]; E2F1 (BIND) [PMID 11799067, 15706352]; E2F2 (BIND) [PMID 15706352]; E2F3 (BIND) [PMID 15706352].
PSCA interacts with E2F4 (BIND) [PMID 11799067, 15525513, 15706352, 15782160]; EGFR (BioGRID) [PMID 33961781]; EOGT (BioGRID) [PMID 33961781]; ERBB2 (BIND) [PMID 15380516]; ERFE (BioGRID) [PMID 33961781]; ERG28 (BioGRID) [PMID 32296183]; ESR1 (BIND) [PMID 15808510]; EXT2 (BioGRID) [PMID 33961781]; FUBP1 (BIND) [PMID 15502847]; FZD6 (BioGRID) [PMID 33961781]; GALNS (BioGRID) [PMID 33961781]; GALNT18 (BioGRID) [PMID 33961781]; GCNT1 (BioGRID) [PMID 33961781]; GLB1L (BioGRID) [PMID 33961781]; GLRB (BioGRID) [PMID 33961781]; GLT8D2 (BioGRID) [PMID 33961781]; GPAA1 (BioGRID) [PMID 33961781]; GPC3 (BioGRID) [PMID 33961781]; GUF1 (BioGRID) [PMID 33961781]; H4C1 (BIND) [PMID 15765097]; H4C11 (BIND) [PMID 15765097]; H4C12 (BIND) [PMID 15765097]; H4C13 (BIND) [PMID 15765097]; H4C14 (BIND) [PMID 15765097]; H4C15 (BIND) [PMID 15765097].
PSCA interacts with H4C16 (BIND) [PMID 15765097]; H4C2 (BIND) [PMID 15765097]; H4C3 (BIND) [PMID 15765097]; H4C4 (BIND) [PMID 15765097]; H4C5 (BIND) [PMID 15765097]; H4C6 (BIND) [PMID 15765097]; H4C8 (BIND) [PMID 15765097]; H4C9 (BIND) [PMID 15765097]; HDAC1 (BIND) [PMID 15674334]; HLA-B (BioGRID) [PMID 33961781]; HLA-C (BioGRID) [PMID 33961781]; HNRNPL (BioGRID) [PMID 28611215]; HYAL2 (BioGRID) [PMID 33961781]; IDUA (BioGRID) [PMID 33961781]; IFI35 (BIND) [PMID 15380516]; INSIG2 (BioGRID) [PMID 32296183]; ITGA4 (BioGRID) [PMID 33961781]; ITGA6 (BioGRID) [PMID 33961781]; ITGA7 (BioGRID) [PMID 33961781]; ITGA8 (BioGRID) [PMID 33961781]; ITGAV (BioGRID) [PMID 33961781]; JAGN1 (BioGRID) [PMID 32296183]; JUN (BIND) [PMID 15546613]; LAMB3 (BioGRID) [PMID 33961781]; LARGE1 (BioGRID) [PMID 33961781].
PSCA interacts with LARGE2 (BioGRID) [PMID 33961781]; LAT (BioGRID) [PMID 32296183]; LOXL2 (BioGRID) [PMID 33961781]; LRP11 (BioGRID) [PMID 33961781]; LRRC8E (BioGRID) [PMID 33961781]; MAN2A2 (BioGRID) [PMID 33961781]; MANEAL (BioGRID) [PMID 33961781]; METTL15 (BioGRID) [PMID 33961781]; MFGE8 (BioGRID) [PMID 33961781]; MICA (BioGRID) [PMID 33961781]; MOSPD3 (BioGRID) [PMID 32296183]; MYC (BIND) [PMID 15856024]; NAAA (BioGRID) [PMID 33961781]; NCOA3 (BIND) [PMID 15808510]; NFATC2 (BIND) [PMID 15897878]; NFE2L3 (BioGRID) [PMID 33961781]; NOMO1 (BioGRID) [PMID 33961781]; NXPH4 (BioGRID) [PMID 33961781]; ORC2 (BIND) [PMID 15910003]; PCSK9 (BioGRID) [PMID 33961781]; PIGK (BioGRID) [PMID 33961781]; PIGO (BioGRID) [PMID 33961781]; PIGS (BioGRID) [PMID 33961781]; PIGT (BioGRID) [PMID 33961781]; PLAUR (BioGRID) [PMID 33961781].
PSCA interacts with PLP2 (BioGRID) [PMID 32296183]; PLPP4 (BioGRID) [PMID 32296183]; PLXNA1 (BioGRID) [PMID 33961781]; PLXNA2 (BioGRID) [PMID 33961781]; POGLUT1 (BioGRID) [PMID 33961781]; POLR2A (BIND) [PMID 15808510, 15899964]; PRKCD (BIND) [PMID 12805378]; RARA (BIND) [PMID 12805378]; RBL2 (BIND) [PMID 15525513]; REST (BIND) [PMID 15035981]; RUSF1 (BioGRID) [PMID 32296183]; SELENON (BioGRID) [PMID 33961781]; SEMA4F (BioGRID) [PMID 33961781]; SGCB (BioGRID) [PMID 33961781]; SLC12A2 (BioGRID) [PMID 33961781]; SLC12A7 (BioGRID) [PMID 33961781]; SLC16A4 (BioGRID) [PMID 32296183]; SLC30A8 (BioGRID) [PMID 32296183]; SLC35A1 (BioGRID) [PMID 32296183]; SLC44A1 (BioGRID) [PMID 33961781]; SLC44A5 (BioGRID) [PMID 33961781]; SLC7A1 (BioGRID) [PMID 32296183]; SMARCA4 (BIND) [PMID 15035981]; SMARCC2 (BIND) [PMID 15035981]; SMIM3 (BioGRID) [PMID 32296183].
PSCA interacts with SP1 (BIND) [PMID 15674334]; SPPL2B (BioGRID) [PMID 33961781]; ST3GAL4 (BioGRID) [PMID 33961781]; ST3GAL6 (BioGRID) [PMID 33961781]; ST6GAL2 (BioGRID) [PMID 32296183]; STX8 (BioGRID) [PMID 32296183]; SULF1 (BioGRID) [PMID 33961781]; SUSD1 (BioGRID) [PMID 33961781]; SYS1 (BioGRID) [PMID 32296183]; TAF1 (BIND) [PMID 15899964]; TCF7L2 (BIND) [PMID 16007074]; TCTN1 (BioGRID) [PMID 33961781]; TEX101 (IntAct/BioGRID) [PMID 30097533]; TGFBR1 (BioGRID) [PMID 33961781]; TGFBR3 (BioGRID) [PMID 33961781]; TMEM140 (BioGRID) [PMID 32296183]; TMEM147 (BioGRID) [PMID 32296183]; TMEM218 (BioGRID) [PMID 32296183]; TMEM239 (BioGRID) [PMID 32296183]; TMEM243 (BioGRID) [PMID 32296183]; TMEM262 (BioGRID) [PMID 32296183]; TMEM42 (BioGRID) [PMID 32296183]; TMEM54 (BioGRID) [PMID 32296183]; TMEM67 (BioGRID) [PMID 33961781]; TMEM86B (BioGRID) [PMID 32296183].
PSCA interacts with TMEM97 (BioGRID) [PMID 32296183]; TMTC3 (BioGRID) [PMID 33961781]; TP53 (BIND) [PMID 14623878, 15607964, 15674334]; TRARG1 (BioGRID) [PMID 32296183]; TRPM7 (BioGRID) [PMID 33961781]; TSPO2 (BioGRID) [PMID 32296183]; TXNDC15 (BioGRID) [PMID 33961781]; UGT3A2 (BioGRID) [PMID 33961781]; ULBP3 (BioGRID) [PMID 33961781]; UNC93A (BioGRID) [PMID 32296183]; VAMP4 (BioGRID) [PMID 32296183]; VKORC1 (BioGRID) [PMID 33961781]; WNT5A (BioGRID) [PMID 33961781]; XRCC5 (BIND) [PMID 15910003]; YIPF6 (BioGRID) [PMID 32296183]; ZBTB17 (BIND) [PMID 15856024]; ZNF236 (BIND) [PMID 15897878].